vacuolar transport: decreased rate
Saccharomyces cerevisiae S288C, Saccharomyces Genome Database phenotype annotations

Transport of proteins into the vacuole.

Genes whose perturbation gives this phenotype (1):
- MRS6 (GTPase-activating protein MRS6): repressible, classical genetics PMID:8132658
